glutathione disulfide oxidoreductase activity
Candidozyma auris, Gene Ontology annotations

Catalysis of the reaction: 2 glutathione + electron acceptor = glutathione disulfide + electron donor.

Identifier: GO:0015038
Synonyms: glutathione disulphide oxidoreductase activity
Parent terms: is a disulfide oxidoreductase activity
Child terms with annotated genes: glutathione-disulfide reductase (NADPH) activity (1)
Aspect: molecular function
Evidence codes: IEA electronic annotation

Genes annotated directly (3):
- B9J08_002920: enables, IEA
- B9J08_002026: enables, IEA
- B9J08_005432: enables, IEA

Further genes annotated to more specific terms (1):
CJI97_003892
